Organism: Homo sapiens
Source: Enrichr library Rare Diseases AutoRIF Gene Lists
Set type: genes associated with a disease
Resource: https://amp.pharm.mssm.edu/geneshot/

Genes (252):
ACE, ACTA1, ACTA2, ACTG1, ACTN3, AGER, ALAS1, ANG, ANXA2, APC, APOE, APP, AQP4, ARF6, ATF4, ATG12, ATG4B, ATG5, ATL1, ATP2A1, ATP7A, BACE1, BACE2, BACH1, BAD,
BAG3, BAX, BCL2L1, BECN1, BIRC3, BNIP3, C3, C9orf72, CA2, CAPN3, CAPS, CASP3, CASP8, CASP9, CBS, CCL5, CD2, CD28, CD34, CD36, CD4, CD63, CD68, CDK1, CDK2,
CDK5, CFLAR, CFTR, CHAD, CHD4, CHMP2B, CIDEA, CLU, COQ9, COX10, CPT1A, CPT1B, CPT1C, CPT2, CRYAB, CST3, DAG1, DARS1, DARS2, DCTN1, DEFB1, DEFB4A, DMD, DNAJB6, DNM2,
DTNA, DUX4, DVL1, DVL2, DVL3, DYNC1I1, EDA, ELK1, ENDOG, EPM2A, EXOSC10, F2, FADD, FAS, FASLG, FBXO32, FER, FGF21, FHL1, FKRP, FLNC, FOXO3, FRG1, FUS, FYCO1,
GATA2, GBE1, GEM, GFAP, GLE1, GNE, GSK3B, HAP1, HBD, HBM, HDAC6, HEBP1, HERPUD1, HIF1A, HIF3A, HLA-DRB1, HMGB1, HMOX1, HNRNPA1, HNRNPA2B1, HP, HSPA5, HSPB1, HTT, IAPP,
ICOS, IGF2R, INA, INPP5K, INS, KEAP1, KIT, KLHL41, KPNB1, KY, LAMA2, LAMP2, LDB3, LIM2, LMAN1, LMNA, LPL, LRP4, LRRK2, LTBP4, M6PR, MAK, MAP1LC3B, MAPT, MCAT,
METTL21C, MFN2, MLH1, MTHFR, MTM1, MTOR, MUL1, MX1, MYBPC1, MYC, MYH2, MYH7, MYLK2, MYOT, NAMPT, NCAN, NEB, NFATC1, NFE2L2, NFKB2, NGF, NGFR, NMS, NOS1, NPLOC4,
NT5C1A, OPA1, OPTN, PABPN1, PAK1, PAM, PARVA, PDGFB, PERM1, PGC, PINK1, PLAA, PML, PMS1, PMS2, PPARGC1A, PRKN, PSMB10, PSME1, RAB10, RAB3GAP1, RAG2, RBCK1, REEP1, RENBP,
RHEB, RICTOR, RNF5, RO60, RPTOR, RTN4, RYR1, RYR2, RYR3, SCAP, SELENON, SIRT1, SMAD2, SMN1, SNCA, SOD1, SPAST, SQSTM1, STS, SURF1, SYNE1, TARDBP, TERT, TFAM, TG,
TLR2, TLR3, TLR4, TLR9, TNF, TNFRSF11A, TNFRSF11B, TNFSF11, TNNI2, TPM3, TRIM32, TRPM2, TTN, TTR, TWNK, UCN, UCP1, UCP3, UFD1, UVRAG, VCL, VCP, VEGFA, VMA21, WASHC5,
WRN, YOD1

Gene set: Cytoplasmic body myopathy
